# Left 3mm strong meridian 5135 raw

Organism: Homo sapiens
Source: Enrichr library UK Biobank GWAS v1
Set type: genes mapped to variants associated with a trait
Resource: https://www.ukbiobank.ac.uk/tag/gwas/

Genes (176):
ADAM12, ADAMTS18, ADAMTS2, ADAMTS20, ADAMTS3, ADAMTS7, ADAMTS9, ADAMTSL4, ADGRG7, AKAP13, ANGPTL7, AREL1, ARFGEF2, ARHGAP19-SLIT1, ARHGAP32, ASAP1, BABAM2, BBS9, BCAR3, BCL7A, BICC1, BIN2, BMP4, BMP7, CABLES1,
CASZ1, CCDC88C, CCND2, CDK1, CNTROB, COL4A3, COL5A1, COL6A2, COL8A1, COX4I2, CRYAA, CTSB, CWC27, CYP26A1, DCDC1, DYNLRB1, EDEM2, EDEM3, EPDR1, ERG, FBN2, FGF9, FLI1, FMNL2, FNDC3B,
FOXD2, FOXP1, FRAT2, FRMD4A, FSTL1, FTMT, GALNT6, GHSR, GLI3, GLIS1, GLIS3, GRB10, HAAO, HDAC11, HERC1, HLA-DQA2, HMGA1, HMGA2, IFT54, IGF1, IGF2, IGF2BP1, IGF2BP3, IGFBP5, INSR,
INTS11, JUP, KANK1, KATNA1, KAZALD1, KCNQ1, KDM4B, KDM5B, KIF6, L3MBTL3, LCORL, LINC02898, LMX1B, LRRK1, LTBP3, MAFB, MANBA, MARCKS, MASP2, MINAR2, MLPH, MPDZ, MXI1, MXRA7, NCKAP5,
NCOA6, NDFIP2, NHSL1, NOG, NT5DC1, NUCB2, NXN, NYAP2, ODF2L, OFCC1, PARD3, PAX6, PBX1, PCBP3, PCSK5, PDGFRA, PEAR1, PIEZO2, PJA2, PKD1L1, PKHD1, PKIA, PLAG1, PNPT1, POU2AF2,
PRL, PRSS56, PTBP1, RAD51B, RBP3, RFPL4B, RNLS, ROR1, RP1L1, RSPO1, RSPO2, RUNX2, RXRA, SEMA6D, SEPTIN9, SERPINA1, SERPINE3, SH2B3, SLC1A7, SLC44A4, SMG6, SND1, SORL1, SOX2, STAG1,
STIMATE-MUSTN1, STON2, STXBP6, TCF19, TCF7L1, TENT5A, TFAP2B, THBS4, THSD4, TLL1, TMEM119, TNP1, UBE2V2, USP1, USP2, USP24, VWCE, WIF1, WNT10A, WNT4, WNT7B, WWOX, WWTR1, ZNF469, ZNF488,
ZNRF3
